GO term: Cul4-RING E3 ubiquitin ligase complex
Species: Rattus norvegicus
Database: Gene Ontology annotations
Description: A ubiquitin ligase complex in which a cullin from the Cul4 family and a RING domain protein form the catalytic core; substrate specificity is conferred by an adaptor protein.
Identifier: GO:0080008
Parent terms: is a cullin-RING ubiquitin ligase complex
Child terms with annotated genes: Cul4A-RING E3 ubiquitin ligase complex (18); Cul4B-RING E3 ubiquitin ligase complex (7)
Aspect: cellular component
Evidence codes: IBA biological aspect of ancestor; IEA electronic annotation; ISO sequence orthology; ISS sequence or structural similarity

Genes annotated directly (13):
- Dcaf11 (DDB1 and CUL4 associated factor 11): part of, ISS; IBA; IEA; ISO
- Dcaf12l1 (DDB1 and CUL4 associated factor 12-like 1): part of, IBA
- Dcaf12l2 (DDB1 and CUL4 associated factor 12-like 2): part of, IBA
- Dcaf17 (DDB1 and CUL4 associated factor 17): part of, ISS; IBA; ISO
- Dcaf4 (DDB1 and CUL4 associated factor 4): part of, IBA; ISO
- Dcaf5 (DDB1 and CUL4 associated factor 5): part of, IBA; ISO
- Dcaf8 (DDB1 and CUL4 associated factor 8): part of, ISS; IBA; IEA; ISO
- Dcaf8l1 (DDB1 and CUL4 associated factor 8-like 1): part of, IEA
- Dda1 (DET1 and DDB1 associated 1): part of, IBA; ISO
- Ddb1 (damage-specific DNA binding protein 1): part of, ISS; ISO
- Fbxw5 (F-box and WD repeat domain containing 5): part of, IEA; ISS; ISO
- Trpc4ap (transient receptor potential cation channel, subfamily C, member 4 associated protein): is active in, ISO
- Wdtc1 (WD and tetratricopeptide repeats 1): part of, IBA

Genes annotated directly: part of, IBA; IEA; ISO (5):
Ambra1 Dcaf10 Dcaf12 Dcaf15 Dcaf6

Genes annotated directly: part of, ISO (7):
Trim63, Cul4a, Cul4b, Rbx1, Det1, Dcaf1, Dcaf7

Genes annotated directly: part of, IEA; ISO (4):
Ddb2, Ercc8, Dtl, Dcaf13

Further genes annotated to more specific terms (6):
- Cop1 (COP1, E3 ubiquitin ligase)
- Arih1 (ariadne RBR E3 ubiquitin protein ligase 1)
- Crbn (cereblon)
- Glmn (glomulin, FKBP associated protein)
- Wdr77 (WD repeat domain 77)
- Cdkn1b (cyclin-dependent kinase inhibitor 1B)
